GO term: inner dynein arm
Species: Drosophila melanogaster
Database: Gene Ontology annotations
Description: Inner arm structure present on the outer doublet microtubules of ciliary and flagellar axonemes. The structure of inner dynein arms is complex and may vary within the axoneme. Inner dynein arms are heteromeric, comprising 8 different heavy chains and various subunits. Inner and outer dynein arms have different functions in the generation of microtubule-based motility.
Identifier: GO:0036156
Synonyms: inner dynein arm complex
Parent terms: is a axonemal dynein complex
Aspect: cellular component
Evidence codes: IBA biological aspect of ancestor; IEA electronic annotation; ISS sequence or structural similarity

Genes annotated directly (4):
- Dhc98D (Dynein heavy chain at 89D): part of, IEA
- Dnali1 (Dynein axonemal light intermediate chain 1): part of, ISS
- kl-2 (male fertility factor kl2): part of, IEA
- kl-3 (male fertility factor kl3): part of, IEA

Genes annotated directly: part of, IBA (4):
Dhc36C, Dhc62B, Dnah3, mmm
